# Moebius syndrome

Organism: Homo sapiens
Source: Enrichr library Rare Diseases AutoRIF Gene Lists
Set type: genes associated with a disease
Resource: https://amp.pharm.mssm.edu/geneshot/

Genes (92):
ABO, ABR, AGA, AIDA, ARX, ATP8A2, BAD, BASP1, C3, C7, CARS1, CDX2, CFP, CHAT, COIL, CRAT, DCC, DHCR7, EBP, EGR2, FGF8, FGF9, FGFR1, FOXC2, FOXL2,
GATA2, GJA3, GJB2, GJB6, HOXA1, HOXB1, HOXB2, HOXB4, IFT122, KIF21A, KLF15, L1CAM, MAG, MAL, MECP2, MMUT, MOS, MPZ, MRC1, MYMK, NEUROG1, OPA1, PBX1, PELO, PHOX2A,
PLP1, PLXND1, PODXL2, POLG, POMC, RAD51, REN, REV3L, RHO, ROBO3, RRM2B, RYR1, RYR2, RYR3, SALL4, SC5D, SCD, SCT, SCTR, SLCO2A1, SNAP29, SOD1, SOX10, SOX14, SOX9,
SQSTM1, SREBF2, SRY, STAC3, TIFA, TIFAB, TNF, TNFRSF1A, TSC1, TSC2, TUBA1A, TUBB2B, TUBB3, TUBB6, UGT1A1, UGT1A3, UGT1A7
